Organism: Homo sapiens
Source: DisGeNET, all sources
Class: Finding

Score 0.3 or more (9):
- EPOR (erythropoietin receptor)
- VHL (von Hippel-Lindau tumor suppressor)
- HBB (hemoglobin subunit beta)
- GH1 (growth hormone 1)
- HBA1 (hemoglobin subunit alpha 1)
- HBA2 (hemoglobin subunit alpha 2)
- JAK2 (Janus kinase 2)
- SLC30A10 (solute carrier family 30 member 10)
- EGLN3 (egl-9 family hypoxia inducible factor 3)

Disease: Erythrocytosis
UMLS: C1527405
